Organism: Xenopus tropicalis
Source: Gene Ontology annotations
Aspect: cellular component
Evidence codes: IBA biological aspect of ancestor

Genes annotated directly (1):
- hira (histone cell cycle regulator): part of, IBA

GO term: HIR complex
A protein complex proposed to be involved in replication-independent nucleosome assembly, by promoting histone deposition onto DNA. For example, in Saccharomyces, the complex contains Hir1p, Hir2p, Hir3p, and Hpc2p.
Identifier: GO:0000417
Synonyms: HIRA complex
Parent terms: is a protein-containing complex
